Compound: PD226727
Species: Homo sapiens
Database: Probes & Drugs

Targets (8):
- BLM (BLM RecQ like helicase): biochemical pActivity 4.8
- ERVW-1 (endogenous retrovirus group W member 1, envelope): biochemical pActivity 4.49
- FFP: biochemical pActivity 4.4
- FTL (ferritin light chain): biochemical pActivity 4.95
- KMT2A (lysine methyltransferase 2A): biochemical pActivity 5.18
- MEN1 (menin 1): biochemical pActivity 5.18
- POLB (DNA polymerase beta): biochemical pActivity 4.75
- RORC (RAR related orphan receptor C): biochemical pActivity 5.03
